poly(A) binding
Canis lupus familiaris, Gene Ontology annotations

Binding to a sequence of adenylyl residues in an RNA molecule, such as the poly(A) tail, a sequence of adenylyl residues at the 3' end of eukaryotic mRNA.

Identifier: GO:0008143
Synonyms: poly(A) binding, within an RNA molecule; poly(rA) binding; poly-A binding; polyadenylate binding
Parent terms: is a poly-purine tract binding
Aspect: molecular function
Evidence codes: IBA biological aspect of ancestor; IEA electronic annotation

Genes annotated directly (2):
- KHDRBS2 (KH RNA binding domain containing, signal transduction associated 2): enables, IBA; IEA
- PABPC4 (poly(A) binding protein cytoplasmic 4): enables, IBA; IEA

Genes annotated directly: enables, IEA (7):
DDX1, EIF4A3, ELAVL4, HNRNPDL, KHDRBS1, PAN3, ZC3H14

Genes annotated directly: enables, IBA (5):
RBMS2, PABPC1L, PABPC5, PABPC4L, LOC119878910
